PMC6756037-41375 2019 392 MOESM8 ESM.xlsx-MBC Up And H3K27me3 In prePB PB-Unnamed 3
Homo sapiens, Enrichr library Rummagene signatures

Study: PMC6756037
Set type: gene sets mined from supplementary tables of open-access papers
Resource: https://rummagene.com/

Labelled up (164):
ABL1 ABT1 AHI1 APP ARRB1 ATF6 ATP8B1 ATXN1 AUTS2 BACH1 BACH2 BANK1 BCL3 BCLAF1 BHLHE40 BLOC1S2 BMAL1 BMI1 BRD3 BRWD1 CAPN3 CBFA2T3 CBX4 CBX6 CBX7
CCL5 CCNT1 CCNT2 CDK5R1 CEBPZ CHD6 CIITA COMMD3-BMI1 CPEB2 CR1 CR1L CREBBP CRY1 CRYM CSRNP1 CTNNBIP1 CUX1 DGKQ DHX36 DICER1 DLG1 DLL1 DNMT3A EBF1 ELF1
ELK4 ENC1 EZH1 FGF9 FOS FOSB FOXK1 FOXP1 FOXP4 FXR1 GABPA GATA2 GSK3B GTF2F1 HHEX HIC2 ID3 IKBKB IRF2BPL IRF8 JAZF1 KDM6B KLF13 KLF2 KLF4
KLF9 LRRFIP1 MAFK MAX MED30 MLLT10 NCK2 NCOA3 NEDD4L NFAT5 NFATC1 NFIC NFKB1 NFX1 NLRC5 NR3C1 NR4A1 NR4A2 NR4A3 NRIP1 PATZ1 PBX3 PCGF5 PELI1 PF4
PF4V1 PLAC8 PPM1F PTBP2 PTPRK RAF1 RERE RIPK1 RORA SAMD4A SATB1 SCMH1 SFMBT1 SFPQ SFSWAP SIGIRR SIVA1 SKI SMAD3 SMAD7 SNIP1 SNX6 SOX6 SOX7 SP100
SPIB SREBF1 SSU72 TCEA1 TCF12 TCF25 TFEB TGIF1 TGIF2 TLE1 TNFAIP3 TNIP1 TNIP2 TRIM62 TSC22D3 UBE2D3 USP7 VSIR ZBTB16 ZBTB20 ZBTB4 ZBTB7A ZC3H12D ZEB1 ZEB2
ZFHX3 ZHX1 ZMYM2 ZMYND11 ZNF124 ZNF136 ZNF18 ZNF263 ZNF274 ZNF639 ZNF670 ZNF8 ZNF880 ZSCAN18
